Organism: Mus musculus
Source: RegNetwork

Targets (278):
4833439L19Rik, 4930519G04Rik, Aar2, Abr, Adam15, Adamts1, Akap12, Akip1, Akirin2, Amer2, Amot, Aqp8, Arf6, Arhgap12, Arl4c, Arln, Arpc4, Asxl2, Atp6v1b2, B230219D22Rik, Bbs9, BC028528, Boc, Bola3, Braf,
Brd4, Brpf1, Capn6, Ccl7, Cd96, Cdca3, Cdr2l, Celf1, Cep152, Cggbp1, Chchd4, Chst12, Cic, Cks1b, Clcn4, Clec4g, Cnga2, Cnrip1, Col14a1, Crhr1, Crygs, Csmd3, Cst12, Cstdc1, Ctsa,
Cux1, Cyria, Dach1, Dedd, Dennd5b, Depdc5, Dio2, Dkk1, Dmd, Dnaja2, Dpf1, Dpy30, Dpys, Dusp26, Dyrk3, Eif2d, Elk1, Eme2, Epc1, Epop, Ercc8, Fam168a, Fars2, Fbxo9, Fign,
Foxo1, Fzd4, Galnt7, Galt, Gda, Gm4956, Gmds, Gmfb, Golga7, Gpatch1, Gpc6, Gprc5b, Grik5, Grin2b, Grk5, Grm5, Gss, Gys1, Hacl2, Hcrtr1, Heyl, Hoxa1, Hoxa10, Hyal2, Hycc1,
Iars1, Ide, Ift122, Igf2bp3, Insm1, Ipo9, Isca2, Itprid2, Jdp2, Josd1, Jpt1, Kdm5c, Kif13a, Kif26b, Klc4, Klhl28, Krt9, Ky, Larp4, Lcmt1, Litaf, Lrrc57, Ltf, Ly6c1, Map2,
Map4, Mapre2, Mindy2, Mipep, Mllt6, Mmadhc, Mnat1, Mogs, Mrc2, Msantd3, Msh3, Mxd4, Myrf, Naxd, Ncam2, Nckap1l, Nfxl1, Ngrn, Nlk, Nlrp5, Nol4l, Nos3, Npas2, Npas3, Npepps,
Nrcam, Nsd2, Nsg2, Nsrp1, Ntm, Nxph1, Osgin1, Otub1, Papola, Pbx3, Pcsk1, Peg12, Peli3, Pfn2, Phc1, Pkdcc, Plaat3, Plek2, Plekhb2, Plekhg5, Plekho2, Plk3, Pnn, Poglut1, Ppp1r3f,
Ppp2r3a, Ppp2r5b, Ppp3cb, Pradc1, Pramel39-ps, Prelid3b, Prrc2a, Prrx2, Pter, Pttg1ip, R3hdm4, Rab15, Rad23a, Rbm33, Rcn1, Rem1, Rfx3, Rfx4, Rgp1, Rgs10, Rhox8, Rmi2, Rnf112, Rpp25, Rps3,
Rtn1, Sacm1l, Satb1, Satb2, Scg2, Scrg1, Sec11a, Seh1l, Sema4f, Senp2, Serinc4, Sestd1, Sez6, Sgms2, Skida1, Slc10a7, Slc23a3, Slc25a11, Slc25a24, Slc2a1, Slc4a3, Slco3a1, Slmap, Smarca4, Sncb,
Snta1, Son, Sphkap, Spr, Srsf4, Stac, Stox2, Stx4a, Swt1, Synj1, Syt6, Taf3, Tardbp, Tbr1, Tbx19, Tle1, Tll1, Tln2, Tlnrd1, Tmcc2, Tmco5b, Tmx1, Tnfrsf12a, Tnfsf13b, Tnnt3,
Trabd2b, Tram1, Trappc10, Trim24, Trmt2b, Tsga10, Tub, Uap1, Ubap1, Ubqln3, Uhrf2, Unc80, Uqcr10, Usp1, Usp2, Wdr37, Wdr45, Wfdc3, Ythdf3, Zbtb3, Zbtb33, Zfand3, Zfp287, Zfp341, Zfp362,
Zfp827, Zmat2, Zranb3

Regulator: mmu-miR-509-5p
